microRNA set: GO0048029 monosaccharide binding
Species: Mus musculus
Database: miEAA, miRWalk GO mature

microRNAs (5):
mmu-let-7b-5p, mmu-miR-181a-5p, mmu-miR-24-3p, mmu-miR-340-5p, mmu-miR-34b-5p
